cardiac ventricle morphogenesis
Bos taurus, Gene Ontology annotations

The process in which the cardiac ventricle is generated and organized. A cardiac ventricle receives blood from a cardiac atrium and pumps it out of the heart.

Identifier: GO:0003208
Parent terms: is a cardiac chamber morphogenesis; part of cardiac ventricle development
Child terms with annotated genes: cardiac ventricle formation (4); cardiac left ventricle morphogenesis (5); cardiac right ventricle morphogenesis (9); ventricular cardiac muscle tissue morphogenesis (19)
Aspect: biological process
Evidence codes: IEA electronic annotation

Genes annotated directly (3):
- ENG (endoglin): involved in, IEA
- HEYL (hes related family bHLH transcription factor with YRPW motif like): involved in, IEA
- NOTCH1 (notch receptor 1): involved in, IEA

Further genes annotated to more specific terms (27):
BMP10, CPE, DSP, EDNRA, FKBP1A, FOXF1, FOXH1, GATA3, GATA4, HAND1, HAND2, JAG1, LRP2, MED1, MEF2C, MESP1, MYH7, MYL2, NOG, POU4F1, PROX1, SEMA3C, SMAD7, TBX20, TGFB1,
TNNI3, ZFPM2
